Gene set: abnormal third pharyngeal arch morphology
Species: Mus musculus (genes given as human orthologs)
Database: Harmonizome dataset MPO Gene-Phenotype Associations
Description: any structural anomaly of the third are which contributes to the development of the hyoid bone, stylopharyngeus muscle, inferior parathyroid gland, and thymus (Mammalian Phenotype Ontology, MP_0006339)
Link: http://www.informatics.jax.org/searches/Phat.cgi?id=MP:0006339
Set type: phenotype
Association: gene-phenotype associations from phenotyping studies of knockout mice
Measurement: association by various assays depending on phenotype

Genes (16):
ALDH1A2, CCM2, ECE1, EDNRA, FGF8, FOXC2, GCM2, HIF1A, MED12, MRTFB, NRP1, PRDM1, RDH10, RIPPLY3, TBX1, VEGFA
